Organism: Mus musculus
Source: miEAA, GO Annotations indirect mature

microRNAs (29):
mmu-miR-1b-5p, mmu-miR-124-3p, mmu-miR-342-3p, mmu-miR-15a-5p, mmu-miR-466c-3p, mmu-miR-297b-3p, mmu-miR-181a-5p, mmu-miR-329-3p, mmu-miR-377-3p, mmu-miR-466e-3p, mmu-miR-128-3p, mmu-miR-362-3p, mmu-miR-320-3p, mmu-miR-149-5p, mmu-let-7b-5p, mmu-miR-466a-3p, mmu-miR-122-5p, mmu-miR-466f-3p, mmu-miR-466d-3p, mmu-miR-466b-3p, mmu-miR-717, mmu-miR-449a-5p, mmu-miR-466p-3p, mmu-miR-466o-3p, mmu-miR-466m-3p,
mmu-miR-351-5p, mmu-miR-467g, mmu-miR-466i-3p, mmu-miR-34a-5p

microRNA set: negative regulation of fat cell proliferation (GO:0070345)
